Organism: Homo sapiens
Source: Harmonizome dataset GO Biological Process Annotations 2023
Set type: biological process
Association: gene-biological process associations from curated gene annotations
Measurement: association by literature curation

Genes (17):
- PXK (PX domain containing serine/threonine kinase like)
- SLN (sarcolipin)
- PAM16 (presequence translocase associated motor 16)
- TP53 (tumor protein p53)
- ATP5IF1 (ATP synthase inhibitory factor subunit 1)
- IFIT1 (interferon induced protein with tetratricopeptide repeats 1)
- LTF (lactotransferrin)
- PPIF (peptidylprolyl isomerase F)
- OXA1L (OXA1L mitochondrial inner membrane insertase)
- TLR9 (toll like receptor 9)
- TNNI3 (troponin I3, cardiac type)
- TNNT2 (troponin T2, cardiac type)
- TSC1 (TSC complex subunit 1)
- PLN (phospholamban)
- SIRT1 (sirtuin 1)
- THADA (THADA armadillo repeat containing)
- VCPKMT (valosin containing protein lysine methyltransferase)

Gene set: negative regulation of ATP-dependent activity
Any process that stops or reduces the rate of ATP hydrolysis by an ATPase. (Gene Ontology, GO_0032780)
Link: http://amigo.geneontology.org/amigo/term/GO_0032780
